Organism: Homo sapiens
Source: Harmonizome dataset GO Biological Process Annotations 2025
Set type: biological process
Association: gene-biological process associations from curated gene annotations
Measurement: association by literature curation

Genes (9):
NKX2-5, BMP10, SCUBE1, HAND2, MYH6, TCAP, APELA, MEF2D, MYH7

Set: adult heart development
The process whose specific outcome is the progression of the adult heart over time, from its formation to the mature structure. (Gene Ontology, GO_0007512)
Link: http://amigo.geneontology.org/amigo/term/GO:0007512
